# MAPK cascade (GO:0000165)

Organism: Caenorhabditis elegans
Source: WormEnrichr library GO Biological Process AutoRIF
Set type: genes linked to the term through PubMed papers that mention both

Genes (88):
acy-3 aex-3 amx-2 atf-7 atfs-1 atp-1 ced-10 cosa-1 cup-5 daf-12 daf-16 daf-2 daf-7 dbl-1 dlk-1 dpy-22 dpy-23 egl-1 egl-5 egl-9 end-1 end-3 ets-4 eva-1 F46C5.9
fpn-1.1 gld-1 glr-1 gpdh-2 H08J11.2 hsp-1 hsp-16.2 hsp-6 hsp-90 ife-1 ife-5 ina-1 jkk-1 jnk-1 kgb-1 kin-18 ksr-2 let-23 let-502 let-60 lig-4 lin-1 lin-3 lin-45 lit-1
madd-3 madd-4 max-2 mek-1 mig-15 mlk-1 mom-4 mom-5 mpk-1 nape-1 nlp-29 npr-19 npr-32 nsy-1 osm-9 pmk-1 pmk-3 ppm-1.A ptrn-1 rab-7 rabx-5 rhgf-1 rme-6 rnp-3 rpm-1
sdz-23 sek-1 sek-3 skn-1 svh-2 syp-2 tir-1 tol-1 unc-40 vab-1 vpr-1 wee-1.1 wrm-1
